Phenotype: Lipoma of the tongue
Species: Homo sapiens
Database: Human Phenotype Ontology gene annotations
Description: A lipoma localized to the tongue. May present as a nontender, soft, spherical mass of the tongue.
Identifier: HP:0030815
Synonyms: Tongue lipoma
Parent terms: is a Lipoma; is a Neoplasm of the tongue

Genes with this phenotype in their diseases (1):
- ZRSR2 (zinc finger CCCH-type, RNA binding motif and serine/arginine rich 2): orofaciodigital syndrome 21 (OMIM:301132, 1/8)
